# myt1

Organism: Homo sapiens
Source: Harmonizome dataset GeneRIF Biological Term Annotations
Set type: biological term
Association: gene-biological term associations from literature-supported statements describing functions of genes
Measurement: association by literature curation

myelin transcription factor 1. The protein encoded by this gene is a member of a family of neural specific, zinc finger-containing DNA-binding proteins. The protein binds to the promoter regions of proteolipid proteins of the central nervous system and plays a role in the developing nervous system. [provided by RefSeq, Jul 2008] (NCBI Entrez Gene Database, 4661)

Genes (8):
PLK1 MYT1 PKMYT1 CDK1 CASP3 STEAP3 WEE1 MAP2K1
